Organism: Homo sapiens
Source: Harmonizome dataset HPO Gene-Disease Associations
Set type: phenotype
Association: gene-phenotype associations by mapping disease genes to disease phenotypes
Measurement: association by data aggregation

Genes (36):
- ANK2 (ankyrin 2)
- TNNI3 (troponin I3, cardiac type)
- NAA10 (N-alpha-acetyltransferase 10, NatA catalytic subunit)
- SCN3B (sodium voltage-gated channel beta subunit 3)
- PLN (phospholamban)
- SCN4B (sodium voltage-gated channel beta subunit 4)
- TMEM43 (transmembrane protein 43)
- MYOZ2 (myozenin 2)
- KCNE2 (potassium voltage-gated channel subfamily E regulatory subunit 2)
- SCN5A (sodium voltage-gated channel alpha subunit 5)
- RYR2 (ryanodine receptor 2)
- DTNA (dystrobrevin alpha)
- CSRP3 (cysteine and glycine rich protein 3)
- GATAD1 (GATA zinc finger domain containing 1)
- CLIC2 (CLIC family member 2)
- NUP155 (nucleoporin 155)
- NKX2-5 (NK2 homeobox 5)
- KCNQ1 (potassium voltage-gated channel subfamily Q member 1)
- LMNA (lamin A/C)
- GJA5 (gap junction protein alpha 5)
- HCN4 (hyperpolarization activated cyclic nucleotide gated potassium channel 4)
- NEXN (nexilin F-actin binding protein)
- DMPK (DM1 protein kinase)
- NPPA (natriuretic peptide A)
- CAVIN1 (caveolae associated protein 1)
- ABCC9 (ATP binding cassette subfamily C member 9)
- TNNT2 (troponin T2, cardiac type)
- EMD (emerin)
- KCNA5 (potassium voltage-gated channel subfamily A member 5)
- PRKAG2 (protein kinase AMP-activated non-catalytic subunit gamma 2)
- CACNA1C (calcium voltage-gated channel subunit alpha1 C)
- CACNB2 (calcium voltage-gated channel auxiliary subunit beta 2)
- TLL1 (tolloid like 1)
- KCNJ2 (potassium inwardly rectifying channel subfamily J member 2)
- KCNJ5 (potassium inwardly rectifying channel subfamily J member 5)
- SMAD3 (SMAD family member 3)

Set: supraventricular tachycardia
Supraventricular tachycardia (SVT) is an abnormally increased heart rate (over 100 beats per minute at rest) with origin above the level of the ventricles. (Human Phenotype Ontology, HP_0004755)
Link: http://compbio.charite.de/hpoweb/showterm?id=HP:0004755
